Organism: Homo sapiens
Source: DisGeNET, all sources
Class: Acquired Abnormality

Score below 0.1, mostly text-mined (11):
MARS1, SLA2, ALK, KRAS, MOG, PGD, RHAG, TP53, TSHR, USP6, CD163

Disease: Pseudotumor
UMLS: C0033844
